Organism: Homo sapiens
Source: Probes & Drugs

Targets (4):
- CTSB (cathepsin B): biochemical pActivity 7.24
- CTSK (cathepsin K): covalent; biochemical pActivity 7.64
- CTSL (cathepsin L): covalent
- CTSS (cathepsin S): covalent; biochemical pActivity 7.77

Compound: PD138686
